# ZNF691 (zinc finger protein 691)

Organism: Homo sapiens
Source: ChEA3, Enrichr query co-occurrence library
Content: the 300 genes that most often appear with the factor in gene lists submitted for enrichment analysis

Co-occurring genes (299):
BHLHE40 NCOA3 HOOK2 EGR1 TRAF3 JUN PKN1 POLR1B HHAT PLPPR3 HOOK1 TINAGL1 DDIT4 PXDN VSIG2 DDR2 SLC2A1 ATF3 AURKB TXNIP LRIG1 PRNP MELTF DDOST CHEK2
PDPK1 CDKN1A PIGU ID3 FANCA PTP4A3 ITM2C SMAD7 POLR1G FOS CTDSP2 MYC MRTFA IVNS1ABP DNPEP JUNB BTG2 COLEC11 VEGFA DUSP10 ADM DUSP6 PLPP3 DLEC1 SGK1
MRPL41 SMIM29 FEM1C SGK3 EPRS1 DUSP12 GDF15 GADD45B PRKCSH NFIA MRPS12 EFHD2 CHD6 TNFAIP3 ZFP36L1 ARID5B CEBPB DHRS3 SERBP1 GNPDA1 LONP1 ZC3H12A SOCS3 ID1 PITRM1
CSTB ZFP36L2 EPHA2 SLC25A19 SESN2 IRF2BP2 CITED2 GADD45A EIF4EBP1 RGS2 IRS2 PGF HMGA1 IER3 CXCR4 CCND1 HMOX1 TCF7L2 NR4A1 CXCL10 KLF6 MFSD2A ATP1B1 FLNB EGR2
BCAR3 FSCN1 FGFR1 ETS1 BCL6 HECA GLUL KLF4 ERRFI1 MRPS7 LPAR1 PGD RHOB FZD9 CCND2 MGST1 HYAL1 TRIB1 DHX15 IRF1 JARID2 PPP1R15A FMO4 VIM MAFB
H6PD PGAP3 TOB1 ABCB1 C3 TGIF1 BCL3 IER5 KHSRP NEURL1 TRIT1 MLF2 B3GNT2 GATD3 E2F2 SERPINB8 ATP2B4 SLC16A1 MARCKSL1 ENO1 LRRC8D CELSR1 NFKB2 NABP1 STAT1
HNRNPU DMTF1 WEE1 TSC22D3 ARRDC3 CIRBP LAMC1 CCN1 IRF7 ERI3 PARS2 ZNF436 GC ADRB2 IFIT3 LMO4 MTUS1 HSPA8 HIF1A PMEPA1 RNF220 AGTRAP PHC2 CLIC4 ENC1
MCM3 PFKFB3 ALPL CTSC ARID1A NFKBIZ SLC29A1 MXI1 ACOT7 CA2 STMN1 DHX8 RBM38 ENAH LRP8 FOSL2 LGALS3BP MAFF DUSP5 S1PR1 HMGN2 CDC7 KLF2 MYH10 ID2
MCL1 CDC20 PHLDA1 OSER1 ACTN1 RPS6KA1 COQ8A SPSB1 RAP1GAP DDIT3 BCL11A CD83 BCL2L11 GBP3 NR1D1 H1-2 GADD45G SEMA4D MPZL1 NR6A1 LMNA IFI44 MUTYH PIGV ZC3H4
NFKBIA RGS18 GBP2 ST3GAL3 NASP IER2 IRF8 SLC29A3 FADS1 FBXO32 PIM3 NPL THBS1 SSBP3 BMAL1 ZFP36 RETREG1 ATF4 ZMYND8 CNTN1 YBX1 THRAP3 LSR ZFP62 TFAP4
S100A6 NOCT KIF2C WASF2 SLC25A33 ZBTB16 SOAT2 CREG1 PARP1 NR4A2 NR1H3 FLAD1 AK2 ST3GAL1 KLF10 BDH1 CARHSP1 CDCA7 DPH5 PER3 MKI67 TCF7L1 LGMN PIK3R1 SLC39A14
NEDD4L AHNAK SH3BGRL3 NR5A1 RHOC PHGDH MAN1C1 HERPUD1 EGLN3 LIMA1 OLFML3 PDE4B UBIAD1 MTF2 GBP4 SLC7A5 RHOU CSRNP1 DPYSL2 RREB1 KLF5 SLC38A2 CBR1 CD44
